# regulation of cytokine production involved in immune response

Organism: Rattus norvegicus
Source: Gene Ontology annotations
Aspect: biological process
Evidence codes: IBA biological aspect of ancestor; IEA electronic annotation; ISO sequence orthology

Any process that modulates the frequency, rate, or extent of cytokine production that contributes to an immune response.

Genes annotated directly (4):
- Pkp3 (plakophilin 3): involved in, ISO
- Tnfrsf1b (TNF receptor superfamily member 1B): involved in, ISO
- Atg5 (autophagy related 5): acts upstream of or within, ISO
- Tril (TLR4 interactor with leucine-rich repeats): involved in, IBA; IEA; ISO

Further genes annotated to more specific terms (105):
Angpt1 Apoa1 Apoa2 Arg1 Arid5a B2m Bcl6 Bst2 Calhm6 Ccr2 Cd160 Cd226 Cd36 Cd36l1 Cd55 Cd7 Cd74 Cd81 Cd96 Clec7a Clnk Cuedc2 Ddx1 Ddx21 Defb43
Dennd1b Dhx36 F2rl1 Fcer1g Ffar2 Ffar3 Foxp3 Fzd5 Gata3 Gimap5 Hfe Hk1 Hmox1 Htr2a Ifnb1 Il10 Il18 Il18r1 Il1b Il1r1 Il21 Il4 Il6 Inava Irak3
Irf5 Jak3 Kit Lacc1 Laptm5 Lilrb4 LOC134486712 Malt1 Map3k7 Mavs Mif Nlrp3 Nmu Nmur1 Nod2 Nr4a3 Plcg2 Prkcz Rig1 Rsad2 RT1-A2 RT1-CE16 RT1-CE5 RT1-M3-1 Rtn4
Sash3 Scimp Sectm1a Sectm1b Sema7a Sirt1 Slamf1 Smad7 Sphk2 Spon2 Tbx21 Tek Tgfb1 Tgfb2 Tgfb3 Ticam1 Tlr2 Tlr3 Tlr4 Tlr9 Tnf Tnfrsf14 Tnfsf4 Traf2 Traf6
Trim6 Trpm4 Vsir Wnt5a Xcl1

Identifier: GO:0002718
Parent terms: is a regulation of cytokine production; is a regulation of production of molecular mediator of immune response
Regulates: regulates cytokine production involved in immune response
Child terms with annotated genes: negative regulation of cytokine production involved in immune response (26); positive regulation of cytokine production involved in immune response (78); regulation of T cell cytokine production (42); regulation of natural killer cell cytokine production (10); regulation of dendritic cell cytokine production (17); regulation of macrophage cytokine production (19); regulation of mast cell cytokine production (5)
